microRNA set: NONMMUG011105
Species: Mus musculus
Database: miEAA, NPInter mature

microRNAs (1):
mmu-miR-7670-3p
